# FAM170A (family with sequence similarity 170 member A)

Organism: Homo sapiens
Source: ChEA3, GTEx co-expression library
Content: the 300 genes whose expression follows the factor's most closely across GTEx samples

Co-expressed genes (300):
CCDC42, RNF113B, PPP3R2, RPL10L, SPATA16, MCHR2-AS1, ROPN1, C1orf94, PABPC3, SPATA4, TMEM225B, HDGFL1, FAM186B, PFN4, PRKACG, CETN1, PRPS1L1, GK2, PPP1R2B, CHCT1, UBE2L5, ADAM30, TSACC, ADAM32, TPD52L3,
SLCO6A1, SLC9B1, PDHA2, LINC02901, DYDC1, RSPH6A, IL13, ROPN1B, ZPBP, SSMEM1, TMEM202, TTC29, CMTM2, CCDC83, MARCHF11, ACR, SPATA17, CFAP184, YBX2, SEPTIN12, C16orf95, LDHC, BTG4, MIR663AHG, DRC10,
DEUP1, CT62, ACRBP, MORC2-AS1, ROPN1L, CFAP53, DNAAF8, CATSPERT, BIRC8, CATSPERZ, CCDC87, LYZL1, GTSF1, SPACA1, LYZL2, AGBL5, ADAD1, SPATS1, ERICH6, TEKT3, PIH1D2, C1orf56, CCT6B, CFAP206, CALR3,
ABHD1, C11orf65, ODF2, RNF32, KDM4D, REC114, CASC16, RBMXL2, LINC01191, SPINK2, BOD1L2, PHF7, DYNLRB2, LRIT1, MROH2B, FTMT, ZC2HC1C, CCDC62, SYCE3, TBATA, PAPOLB, LINC01210, TTLL13, TCP10L, CCDC136,
CCDC89, PDZD9, TMPRSS12, LINC00690, MARCHF10, RIBC2, MAEL, TULP2, CCDC158, C4orf17, RPGRIP1, TSBP1, DSCR8, CFAP210, SMG7-AS1, TCP11, SUN5, LINC00301, CATSPERD, GGN, ADAM18, ODAD4, CCDC110, C9orf43, SPATA31G1,
EQTN, DAB1-AS1, ACRV1, BRDT, LCA5L, SOX30, SLC6A16, PRSS54, SPA17, RBAKDN, TBL2, LEF1-AS1, C16orf90, SIGLECL1, SUN3, HSF5, CCDC182, LINC01304, LYZL4, DRC5, ADAM2, WDR87, IZUMO4, CFAP107, NUP210L,
LRWD1, KCNU1, LINC00927, FAM221B, RGSL1, CCDC27, CATSPERG, C16orf96, KLHL10, LINC00347, F11-AS1, LRRC18, RNF148, EFCAB5, CIMIP4, SPACA7, ZMYND10, ODF4, AURKC, ANKRD7, ERICH2, LINC02583, GJA8, POU5F2, CDIPTOSP,
TMCO2, NUTM1, DDI1, RUVBL2, KRT18P55, TSGA13, KIF4B, PGK2, EFCAB6, TKTL2, ADAM29, CATSPER4, CNBD2, ZFAND4, LRRIQ3, USP29, COX8C, CCDC116, PPM1G, ZPBP2, SPATA33, GOT1L1, INSL6, PHACTR2-AS1, CCER1,
RNF126P1, C1orf167, KIF9, FNDC11, ZBTB20-AS1, TTLL5, IZUMO2, TEX51, UBE2U, RPL39L, LINC00567, SPACA4, BOLL, PCYT2, SHCBP1L, IQUB, LINC01872, ZC3H11D, LRRC27, AXDND1, IGSF11-AS1, LRRC36, TBC1D21, PRSS55, KRABD1,
GARIN1B, CABYR, LINC01095, TEX38, RGPD4-DT, NT5C1B, CAGE1, STARD6, UBL4B, CDKN3, GKAP1, HSF2BP, C1orf185, LARGE-AS1, LINC01471, CSMD2-AS1, FAM217A, SPATA31F1, LRRC74A, LINC01815, CFAP97D1, TMEM210, TEKTL1, COX7B2, SPATA46,
TMEM270, TSSK4, CIMIP2A, SPDYA, CCIN, SLC25A2, LINC01491, ASB17, SLIT2-IT1, SPACA3, SPMAP2, LINC00658, CPA5, PROCA1, OR2H1, ACTRT3, TEX55, SAXO1, C10orf53, FREY1, TEX35, AKAP3, RFPL3S, DRC7, GOLGA2P9,
KIF2B, PPP1R36, BPIFA3, ACTL7A, CATSPER3, CCDC38, TEKT5, SPATA19, MYADML, GTSF1L, TEX56P, FBXO24, PDCL2, POM121L12, REXO5, SPATA22, PCSK4, SMAD1-AS2, MBD3L1, DIAPH3-AS1, CCT8L2, LINC01016, STKLD1, C12orf42, MGAT4D
